postsynaptic actin cytoskeleton
Gallus gallus, Gene Ontology annotations

The actin cytoskeleton that is part of a postsynapse.

Identifier: GO:0098871
Parent terms: is a actin cytoskeleton; is a postsynaptic cytoskeleton
Aspect: cellular component
Evidence codes: IEA electronic annotation

Genes annotated directly (1):
- KPTN (kaptin, actin binding protein): located in, IEA

Genes annotated directly: is active in, IEA (6):
ACTN4, CTTNBP2, FAM107A, MYH10, MYO6, MYO9B
